GO term: positive regulation of sodium-dependent phosphate transport
Species: Mus musculus
Database: Gene Ontology annotations
Description: Any process that activates or increases the frequency, rate or extent of sodium-dependent phosphate transport.
Identifier: GO:2000120
Parent terms: is a positive regulation of transport; is a regulation of sodium-dependent phosphate transport
Regulates: positively regulates sodium-dependent phosphate transport
Aspect: biological process
Evidence codes: IMP mutant phenotype; ISO sequence orthology

Genes annotated directly (3):
- Atf4 (activating transcription factor 4): acts upstream of or within, IMP (occurs in vascular associated smooth muscle cell) PMID:27812542
- Cebpb (CCAAT/enhancer binding protein beta): acts upstream of or within, ISO PMID:27812542
- Slc34a1 (solute carrier family 34 (sodium phosphate), member 1): involved in, ISO
